regulation of fungal-type cell wall organization
Aspergillus nidulans FGSC A4, Gene Ontology annotations

Any process that modulates the rate, frequency or extent of the formation, arrangement of constituent parts, or disassembly of the fungal-type cell wall.

Identifier: GO:0060237
Synonyms: regulation of fungal-type cell wall organisation
Parent terms: is a regulation of cellular component organization; is a regulation of cell wall organization or biogenesis
Regulates: regulates fungal-type cell wall organization
Aspect: biological process
Evidence codes: IBA biological aspect of ancestor; IEA electronic annotation

Genes annotated directly (5):
- ANIA_04189 (putative mitogen-activated protein kinase kinase mkkA): involved in, IBA
- ANIA_07650 (putative Rho GTPase activator (Sac7)): involved in, IBA
- sitA (protein sitA): involved in, IEA
- ssdA (mRNA-binding translational repressor SSD1): involved in, IEA
- ANIA_05529 (serine/threonine protein kinase CBK1): involved in, IEA
